Organism: Homo sapiens
Source: Gene Ontology annotations
Aspect: molecular function
Evidence codes: IBA biological aspect of ancestor; IDA direct assay; IPI physical interaction

Genes annotated directly (1):
- TLR2 (toll like receptor 2): enables, IDA PMID:17889651; IBA

Complexes and other annotated entities (1):
- TLR1-TLR2 toll-like receptor complex: enables, IPI PMID:17889651

GO term: triacyl lipopeptide binding
Binding to a lipopeptide containing a nonprotein moiety consisting of three acyl groups.
Identifier: GO:0042497
Synonyms: triacylated lipopeptide binding
Parent terms: is a lipopeptide binding
